Organism: Rattus norvegicus
Source: Gene Ontology annotations
Aspect: biological process
Evidence codes: IBA biological aspect of ancestor; ISO sequence orthology; ISS sequence or structural similarity

Genes annotated directly (1):
- Atad1 (ATPase family, AAA domain containing 1): involved in, ISS; IBA; ISO

GO term: extraction of mislocalized protein from mitochondrial outer membrane
The removal of a mislocalized protein from the mitochondrial outer membrane.
Identifier: GO:0140570
Synonyms: extraction of mislocalized protein from outer mitochondrion membrane
Parent terms: is a extraction of mislocalized protein from membrane
